Organism: Homo sapiens
Source: ChEA3 tissue library, brain
Content: genes co-expressed with the factor in samples of this tissue

Co-expressed genes (300):
DGAT1, RPL28, PPDPF, CFL1, OAZ1, GNB2, EIF5A, MIF, PTBP1, FAU, RALY, TKT, RPL8, RPS16, KHSRP, RPL18, RPL35, RPS17, PCBP1, NOP53, RPS15, RPL10A, RPLP2, RPL11, MTA1,
HNRNPUL1, PRMT1, RPS26, RPS2, RPL19, EIF4A1, RPSA, YBX1, EEF2, SLC25A6, PABPC1, PFN1, RABL6, TTYH1, RPL22, HMGA1, PHB2, RPL30, RPL32, RPL24, SRM, ATXN2L, RPL36, AC010970.2, UBE2I,
CYC1, H1-10, RPL27, RPL13, RPS29, SDF4, RPL12, RPL7A, UBA52, PPP1R14B, NME2, MZT2B, RPS13, RPS9, GNAI2, FSCN1, CDC34, CTB-63M22.1, RANBP1, ABHD17A, COPE, RPS20, FUS, SF3B4, SNRPA,
GADD45GIP1, BTF3, SZRD1, RPS21, RPL37, RPL17, SCRIB, CTDNEP1, PCBP2, LSM4, GPX1, VCP, RPL14, RPS8, RPL38, HNRNPM, CSNK1G2, RPS23, SLC25A3, UBE2S, RPL35A, PRPF19, AC016739.2, RPL4, POLR2E,
CLTA, MARCKSL1, ADRM1, ARHGDIA, RPL6, SF3A1, RPL23AP42, PRELID1, IDH2, PSMD3, SERF2, RPS10, NACA, RPL13A, RP11-621K7.1, RPS5, FBL, EIF1, AC090498.1, COX5A, EPN1, HES4, ACTN4, IGDCC3, THOP1,
EHD1, VARS1, RPS28, RP11-864N7.2, MGAT4B, CERS2, RPS24, SLC2A4RG, NUDC, ZNF90, RP11-452G18.2, RP11-36C20.1, SURF4, SF3A2, RNF126, RPL31, TRIR, RPS12, TRIM28, RPS27, RPS6, H2AX, ARL6IP4, PIP4P1, C1QBP,
ATP6V0C, RPS7, KDELR1, AURKAIP1, RPL18A, ARF1, MRPL12, ANP32B, TUFM, RPL26, POLR2L, HDGF, FAM110A, FOXP4, BOP1, PDAP1, METRN, LMNB2, SMARCD1, LRRC75A, ATF4, YIPF2, AC006386.1, AC012005.1, MRPL4,
MRPL41, PABPN1, TOMM40, RPL37A, STUB1, CDC37, AC018738.2, HNRNPAB, PPP4C, TMUB1, TMEM109, MLLT1, SH3GL1, APH1A, SLC2A1, TCF3, SEPTIN9, RPL29, ADISSP, ERP29, SSBP4, SRSF9, JTB, CDK16, FASN,
WIZ, CCNK, AP3D1, TMEM259, NELFB, MKNK2, PRKCSH, GIPC1, URM1, CYB5R3, ILF3, RPS12P5, RPL10, RAB1B, MIDN, CTD-2248H3.1, FBRS, SORBS3, B4GALT2, LOC102724594, RPS25, PTMS, HM13, MAF1, P4HB,
MAP2K2, RER1, PNPLA2, BRI3, CORO1B, GTPBP6, EIF4H, LMF2, TMA7, SLC52A2, RNPS1, ATP5F1D, GANAB, MYDGF, FUZ, RPL23, PTTG1IP, ATP5F1AP2, HSPBP1, RPL23A, CSTB, RPL27A, RPS18, GATAD2A, CLPTM1L,
CD81, DRAP1, YBX3, RAD9A, FASTK, RTL8C, EIF4G1, DVL1, PGP, STAB1, TMEM184B, SGTA, RP11-314A20.1, MED25, RPLP1, MGAT1, BSG, RPL36AL, LIMK2, U2AF2, RPS28P7, CCDC85B, MBD3, UBE2M, BCAR1,
FBXW5, DNM2, HINT1, PIM3, ECI1, PSMD8, NCLN, C1orf122, LMNB1, BTBD2, RPL36A, EEF1B2, TADA3, PCGF2, LRRC59, ZYX, LENG1, NDUFS6, RPL5P3, EIF5AL1, DLGAP4, NELFE, SOX3, RPL3P4, RBM42

Transcription factor: HSF1 (heat shock transcription factor 1)
